# ND5

Organism: Homo sapiens
Source: miEAA, miRTarBase mature

microRNAs (12):
- hsa-miR-423-5p
- hsa-miR-1180-3p
- hsa-miR-196a-5p
- hsa-miR-296-3p
- hsa-miR-196b-5p
- hsa-let-7e-5p
- hsa-let-7b-5p
- hsa-miR-320a-3p
- hsa-let-7c-5p
- hsa-miR-186-5p
- hsa-let-7a-5p
- hsa-let-7f-5p
